Curated Gene Ontology annotations of one organism
Evidence codes: EXP inferred from experiment; IDA direct assay; IEP expression pattern; ISS sequence or structural similarity

2-oxoglutarate-dependent dioxygenase activity (molecular function, GO:0016706)
- DIOX4 (Bi-functional coumaroyl CoA and feruloyl CoA ortho-hydroxylase Diox4): enables, IDA PMID:22168819
- DIOX2 (Bi-functional coumaroyl CoA and feruloyl CoA ortho-hydroxylase Diox2): enables, ISS
- DIOX1 (Bi-functional coumaroyl CoA and feruloyl CoA ortho-hydroxylase Diox1): enables, ISS

4-coumaroyl 2'-hydroxylase activity (molecular function, GO:0102312)
- DIOX4: enables, EXP PMID:22168819
- DIOX2: enables, ISS
- DIOX1: enables, ISS

trans-cinnamate 4-monooxygenase activity (molecular function, GO:0016710)
- CYP73A2 (Trans-cinnamate 4-monooxygenase): enables, ISS

coumarin biosynthetic process (biological process, GO:0009805)
- DIOX4: involved in, IDA PMID:22168819
- DIOX2: involved in, ISS
- DIOX1: involved in, ISS

phenylpropanoid biosynthetic process (biological process, GO:0009699)
- DIOX4: involved in, IDA PMID:22168819
- DIOX2: involved in, ISS
- DIOX1: involved in, ISS

response to UV-B (biological process, GO:0010224)
- DIOX4: involved in, IEP PMID:22168819
- DIOX2: involved in, ISS
- DIOX1: involved in, ISS

Organism: Ruta graveolens
